microRNA set: CNNM2
Species: Homo sapiens
Database: miEAA, NPInter mature

microRNAs (2):
hsa-miR-329-3p, hsa-miR-362-3p
